Organism: Homo sapiens
Source: Gene Ontology annotations
Aspect: molecular function
Evidence codes: EXP inferred from experiment; IBA biological aspect of ancestor; IDA direct assay; IEA electronic annotation; IMP mutant phenotype

Genes annotated directly (1):
- GLYCTK: enables, IDA PMID:16753811; EXP PMID:20949620; EXP PMID:2537226; IDA PMID:31837836; 3 more

GO term: glycerate kinase activity
Catalysis of the reaction: D-glycerate + ATP = 3-phospho-D-glycerate + ADP + 2 H+.
Identifier: GO:0008887
Parent terms: is a kinase activity; is a phosphotransferase activity, alcohol group as acceptor
